Fleck corneal dystrophy
Homo sapiens, DisGeNET, all sources

UMLS: C1562113
Class: Disease or Syndrome

Score 0.3 or more (1):
- PIKFYVE (phosphoinositide kinase, FYVE-type zinc finger containing)

Score below 0.1, mostly text-mined (102):
- MTOR (mechanistic target of rapamycin kinase)
- DEPDC5 (DEP domain containing 5, GATOR1 subcomplex subunit)
- TCF4 (transcription factor 4)
- FOLR1 (folate receptor alpha)
- IL1B (interleukin 1 beta)
- TSC1 (TSC complex subunit 1)
- TSC2 (TSC complex subunit 2)
- AKT1 (AKT serine/threonine kinase 1)
- NPRL3 (NPR3 like, GATOR1 complex subunit)
- FECD2 (corneal dystrophy, Fuchs endothelial 2)
- COL8A2 (collagen type VIII alpha 2 chain)
- FOLR2 (folate receptor beta)
- TNF (tumor necrosis factor)
- NPRL2 (NPR2 like, GATOR1 complex subunit)
- SLC12A5 (solute carrier family 12 member 5)
- LOXHD1 (lipoxygenase homology PLAT domains 1)
- AKT2 (AKT serine/threonine kinase 2)
- ANXA1 (annexin A1)
- BIRC2 (baculoviral IAP repeat containing 2)
- BRAF (B-Raf proto-oncogene, serine/threonine kinase)
- CD34 (CD34 molecule)
- CLU (clusterin)
- CCR5 (C-C motif chemokine receptor 5)
- COX8A (cytochrome c oxidase subunit 8A)
- CRYAB (crystallin alpha B)
- TIMM8A (translocase of inner mitochondrial membrane 8A)
- DNAH5 (dynein axonemal heavy chain 5)
- EIF4G1 (eukaryotic translation initiation factor 4 gamma 1)
- PTK2B (protein tyrosine kinase 2 beta)
- FCN2 (ficolin 2)
- FGFR2 (fibroblast growth factor receptor 2)
- FN1 (fibronectin 1)
- GCDH (glutaryl-CoA dehydrogenase)
- GCHFR (GTP cyclohydrolase I feedback regulator)
- GFAP (glial fibrillary acidic protein)
- GJA1 (gap junction protein alpha 1)
- GRM5 (glutamate metabotropic receptor 5)
- HMGB1 (high mobility group box 1)
- IL1A (interleukin 1 alpha)
- IL1RN (interleukin 1 receptor antagonist)
- IL2 (interleukin 2)
- IL10 (interleukin 10)
- IL12A (interleukin 12A)
- ITGA4 (integrin subunit alpha 4)
- JAK1 (Janus kinase 1)
- JAK3 (Janus kinase 3)
- MAS1 (MAS1 proto-oncogene, G protein-coupled receptor)
- MDM4 (MDM4 regulator of p53)
- MNAT1 (MNAT1 component of CDK activating kinase)
- ABCC1 (ATP binding cassette subfamily C member 1 (ABCC1 blood group))
- MSH3 (mutS homolog 3)
- MYC (MYC proto-oncogene, bHLH transcription factor)
- P2RX7 (purinergic receptor P2X 7)
- PCBD1 (pterin-4 alpha-carbinolamine dehydratase 1)
- PIK3CA (phosphatidylinositol-4,5-bisphosphate 3-kinase catalytic subunit alpha)
- PIK3CB (phosphatidylinositol-4,5-bisphosphate 3-kinase catalytic subunit beta)
- PIK3CD (phosphatidylinositol-4,5-bisphosphate 3-kinase catalytic subunit delta)
- PIK3CG (phosphatidylinositol-4,5-bisphosphate 3-kinase catalytic subunit gamma)
- POU5F1 (POU class 5 homeobox 1)
- RELN (reelin)
- PTPRG (protein tyrosine phosphatase receptor type G)
- RASA1 (RAS p21 protein activator 1)
- RPS6 (ribosomal protein S6)
- SCN1A (sodium voltage-gated channel alpha subunit 1)
- CCL2 (C-C motif chemokine ligand 2)
- CCL4 (C-C motif chemokine ligand 4)
- SLC12A2 (solute carrier family 12 member 2)
- SLC12A3 (solute carrier family 12 member 3)
- SOX2 (SRY-box transcription factor 2)
- STATH (statherin)
- ZEB1 (zinc finger E-box binding homeobox 1)
- TGFBI (transforming growth factor beta induced)
- TLR4 (toll like receptor 4)
- TRAF6 (TNF receptor associated factor 6)
- TRPC1 (transient receptor potential cation channel subfamily C member 1)
- NR1H2 (nuclear receptor subfamily 1 group H member 2)
- VEGFA (vascular endothelial growth factor A)
- MLRL (Myeloid leukemia-related gene (myeloid tumor suppressor))
- CDK5R1 (cyclin dependent kinase 5 regulatory subunit 1)
- LGI1 (leucine rich glioma inactivated 1)
- KLF4 (KLF transcription factor 4)
- ABCG2 (ATP binding cassette subfamily G member 2 (JR blood group))
- RGS6 (regulator of G protein signaling 6)
- MVP (major vault protein)
- PNKP (polynucleotide kinase 3'-phosphatase)
- SMUG1 (single-strand-selective monofunctional uracil-DNA glycosylase 1)
- PANX1 (pannexin 1)
- DNAI1 (dynein axonemal intermediate chain 1)
- UGT1A4 (UDP glucuronosyltransferase family 1 member A4)
- TESC (tescalcin)
- PANX2 (pannexin 2)
- SLC4A11 (solute carrier family 4 member 11)
- CDCA5 (cell division cycle associated 5)
- AGBL1 (AGBL carboxypeptidase 1)
- DNAAF3 (dynein axonemal assembly factor 3)
- GUCY2EP (guanylate cyclase 2E, pseudogene)
- MIR134 (microRNA 134)
- MIR195 (microRNA 195)
- MIR323A (microRNA 323a)
- POU5F1P3 (POU class 5 homeobox 1 pseudogene 3)
- POU5F1P4 (POU class 5 homeobox 1 pseudogene 4)
- UPK3B (uroplakin 3B)
